Organism: Gallus gallus
Source: miEAA, MirGeneDB node family precursor

microRNAs (3):
gga-mir-107, gga-mir-103-1, gga-mir-103-2

microRNA set: Deuterostomia
